Set: neuromast primordium migration
Species: Danio rerio
Database: FishEnrichr library Phenotype GeneRIF Predicted zscore
Set type: genes predicted for the term from their co-expression with genes already linked to it

Genes (82):
pdgfra, six1b, pdgfrb, fbn3, mespaa, jupa, yap1, wnt5b, notch2, amotl2a, cemip2, efnb2b, myo1cb, meox1, lama5, notch3, itgav, krt8, cnn2, mmp15b, vclb, greb1, piezo1, jam3b, efemp2a,
crabp2b, mdka, frem1b, mmp2, smad1, ltbp3, ednraa, gna12a, cav1, itgb1a, smo, il6st, fgfr1a, pard6gb, lama1, ccdc80, col12a1b, rhol, cd2ap, kdm6ba, cdh2, foxc1a, fzd2, angptl2b, spry4,
wls, plod1a, srgap2, musk, cers2b, net1, prdm5, erbb2, ephb4b, sulf1, spns2, tp63, col18a1a, hmcn2, fn1a, creb3l2, myod1, ackr3b, mmp14b, tfap2c, akt2, lrp5, ism1, cxcl12b, dlx3b,
igf2bp1, gli2a, ephb4a, zbtb16a, pkd2, cyp17a1, lamb1a
